Organism: Mus musculus
Source: miEAA, GO Annotations indirect mature

microRNAs (124):
- mmu-miR-101a-3p
- mmu-miR-10a-5p
- mmu-miR-10b-5p
- mmu-miR-1187
- mmu-miR-1195
- mmu-miR-1197-3p
- mmu-miR-1198-5p
- mmu-miR-1199-5p
- mmu-miR-124-3p
- mmu-miR-125a-5p
- mmu-miR-125b-5p
- mmu-miR-1264-3p
- mmu-miR-126a-3p
- mmu-miR-129-1-3p
- mmu-miR-129-2-3p
- mmu-miR-129-5p
- mmu-miR-139-5p
- mmu-miR-140-3p
- mmu-miR-143-3p
- mmu-miR-145a-5p
- mmu-miR-149-5p
- mmu-miR-153-3p
- mmu-miR-15a-5p
- mmu-miR-17-5p
- mmu-miR-181a-5p
- mmu-miR-184-3p
- mmu-miR-185-5p
- mmu-miR-186-5p
- mmu-miR-1896
- mmu-miR-18a-5p
- mmu-miR-18b-5p
- mmu-miR-1904
- mmu-miR-190a-5p
- mmu-miR-1943-5p
- mmu-miR-1954
- mmu-miR-19a-3p
- mmu-miR-19b-3p
- mmu-miR-1b-5p
- mmu-miR-216b-5p
- mmu-miR-24-3p
- mmu-miR-26a-5p
- mmu-miR-297a-5p
- mmu-miR-297b-3p
- mmu-miR-297b-5p
- mmu-miR-297c-5p
- mmu-miR-301b-3p
- mmu-miR-3070-2-3p
- mmu-miR-3070-3p
- mmu-miR-3082-5p
- mmu-miR-3087-3p
- mmu-miR-3089-5p
- mmu-miR-3098-3p
- mmu-miR-30b-5p
- mmu-miR-3102-3p
- mmu-miR-324-3p
- mmu-miR-326-3p
- mmu-miR-329-3p
- mmu-miR-330-5p
- mmu-miR-335-3p
- mmu-miR-340-5p
- mmu-miR-345-3p
- mmu-miR-3470b
- mmu-miR-3471
- mmu-miR-3473a
- mmu-miR-34b-5p
- mmu-miR-351-5p
- mmu-miR-362-3p
- mmu-miR-362-5p
- mmu-miR-3968
- mmu-miR-425-5p
- mmu-miR-450b-5p
- mmu-miR-466a-3p
- mmu-miR-466a-5p
- mmu-miR-466b-3p
- mmu-miR-466c-3p
- mmu-miR-466d-3p
- mmu-miR-466d-5p
- mmu-miR-466e-3p
- mmu-miR-466e-5p
- mmu-miR-466f-3p
- mmu-miR-466h-5p
- mmu-miR-466i-3p
- mmu-miR-466i-5p
- mmu-miR-466j
- mmu-miR-466k
- mmu-miR-466l-5p
- mmu-miR-466m-3p
- mmu-miR-466m-5p
- mmu-miR-466n-3p
- mmu-miR-466n-5p
- mmu-miR-466o-3p
- mmu-miR-466p-3p
- mmu-miR-466p-5p
- mmu-miR-466q
- mmu-miR-467f
- mmu-miR-467g
- mmu-miR-484
- mmu-miR-497b
- mmu-miR-501-5p
- mmu-miR-503-5p
- mmu-miR-5101
- mmu-miR-511-3p
- mmu-miR-5125
- mmu-miR-5135
- mmu-miR-544-3p
- mmu-miR-667-3p
- mmu-miR-669c-3p
- mmu-miR-669m-5p
- mmu-miR-670-5p
- mmu-miR-706
- mmu-miR-712-5p
- mmu-miR-741-3p
- mmu-miR-758-3p
- mmu-miR-759
- mmu-miR-7a-1-3p
- mmu-miR-7a-2-3p
- mmu-miR-7b-5p
- mmu-miR-802-5p
- mmu-miR-804
- mmu-miR-876-5p
- mmu-miR-878-3p
- mmu-miR-882
- mmu-miR-883a-5p
- mmu-miR-9-5p

microRNA set: insulin secretion (GO:0030073)
